# positive regulation of monocyte extravasation (GO:2000439)

Organism: Homo sapiens
Source: miEAA, GO Annotations indirect mature

microRNAs (56):
hsa-miR-106b-5p, hsa-miR-10a-5p, hsa-miR-142-5p, hsa-miR-16-5p, hsa-miR-17-5p, hsa-miR-192-5p, hsa-miR-195-5p, hsa-miR-20a-5p, hsa-miR-20b-5p, hsa-miR-21-5p, hsa-miR-214-5p, hsa-miR-335-5p, hsa-miR-3613-3p, hsa-miR-4539, hsa-miR-4633-5p, hsa-miR-4680-5p, hsa-miR-4708-5p, hsa-miR-4756-3p, hsa-miR-505-3p, hsa-miR-519d-3p, hsa-miR-532-5p, hsa-miR-548a-5p, hsa-miR-548ab, hsa-miR-548ad-5p, hsa-miR-548ae-5p,
hsa-miR-548ak, hsa-miR-548am-5p, hsa-miR-548ap-5p, hsa-miR-548aq-5p, hsa-miR-548ar-5p, hsa-miR-548as-5p, hsa-miR-548au-5p, hsa-miR-548av-5p, hsa-miR-548ay-5p, hsa-miR-548b-5p, hsa-miR-548bb-5p, hsa-miR-548c-5p, hsa-miR-548d-5p, hsa-miR-548h-5p, hsa-miR-548i, hsa-miR-548j-5p, hsa-miR-548k, hsa-miR-548l, hsa-miR-548o-5p, hsa-miR-548w, hsa-miR-548y, hsa-miR-559, hsa-miR-5590-3p, hsa-miR-618, hsa-miR-625-3p,
hsa-miR-6514-3p, hsa-miR-6792-5p, hsa-miR-6811-3p, hsa-miR-744-3p, hsa-miR-8054, hsa-miR-93-5p
